microRNA set: sarcoplasmic reticulum membrane (GO:0033017)
Species: Homo sapiens
Database: miEAA, GO Annotations indirect mature

microRNAs (318):
hsa-miR-130a-3p, hsa-miR-520b-3p, hsa-miR-766-5p, hsa-miR-4664-5p, hsa-miR-3159, hsa-miR-155-5p, hsa-miR-4778-3p, hsa-miR-484, hsa-miR-138-2-3p, hsa-miR-4270, hsa-miR-548aw, hsa-miR-526b-3p, hsa-miR-30a-5p, hsa-miR-4722-3p, hsa-miR-4733-3p, hsa-miR-7-5p, hsa-miR-4663, hsa-miR-3714, hsa-miR-17-3p, hsa-miR-548az-3p, hsa-miR-124-3p, hsa-miR-3185, hsa-miR-1827, hsa-miR-4638-5p, hsa-miR-324-3p,
hsa-miR-3650, hsa-miR-17-5p, hsa-miR-6845-3p, hsa-miR-1295b-3p, hsa-miR-1321, hsa-miR-7154-3p, hsa-miR-491-3p, hsa-miR-92a-3p, hsa-miR-760, hsa-miR-302c-3p, hsa-miR-6786-5p, hsa-miR-31-5p, hsa-miR-3622b-3p, hsa-miR-6752-3p, hsa-miR-671-5p, hsa-miR-6737-5p, hsa-miR-6876-5p, hsa-miR-30b-5p, hsa-miR-223-5p, hsa-miR-373-3p, hsa-miR-765, hsa-miR-302d-3p, hsa-miR-301b-3p, hsa-miR-4781-5p, hsa-miR-4683,
hsa-miR-6516-5p, hsa-miR-4728-3p, hsa-miR-187-5p, hsa-miR-8077, hsa-miR-6861-5p, hsa-miR-501-3p, hsa-miR-548g-5p, hsa-miR-30e-5p, hsa-miR-6894-5p, hsa-miR-520a-3p, hsa-miR-520c-3p, hsa-miR-1226-3p, hsa-miR-221-3p, hsa-miR-497-5p, hsa-miR-615-3p, hsa-miR-6769a-5p, hsa-miR-4511, hsa-miR-5591-5p, hsa-miR-6777-5p, hsa-miR-6875-3p, hsa-miR-938, hsa-miR-520e-3p, hsa-miR-32-5p, hsa-miR-454-3p, hsa-miR-6886-3p,
hsa-miR-513c-3p, hsa-miR-3157-3p, hsa-miR-520h, hsa-miR-1914-3p, hsa-miR-335-3p, hsa-miR-1913, hsa-miR-6768-3p, hsa-miR-4652-3p, hsa-miR-4711-3p, hsa-miR-575, hsa-miR-3133, hsa-miR-15a-5p, hsa-miR-6726-5p, hsa-miR-3666, hsa-miR-5590-3p, hsa-miR-4484, hsa-miR-342-5p, hsa-miR-142-3p, hsa-miR-4786-3p, hsa-miR-920, hsa-miR-19b-3p, hsa-miR-148a-5p, hsa-miR-5194, hsa-miR-5192, hsa-miR-24-3p,
hsa-miR-1225-3p, hsa-miR-4749-5p, hsa-miR-6793-3p, hsa-miR-181a-2-3p, hsa-miR-301a-3p, hsa-miR-6757-3p, hsa-miR-2113, hsa-miR-7157-5p, hsa-miR-3139, hsa-miR-7703, hsa-miR-4763-3p, hsa-miR-1231, hsa-let-7c-5p, hsa-miR-1179, hsa-miR-675-5p, hsa-miR-19a-3p, hsa-miR-6884-3p, hsa-miR-106b-5p, hsa-miR-558, hsa-miR-4688, hsa-miR-3160-3p, hsa-miR-25-3p, hsa-miR-4530, hsa-miR-302e, hsa-miR-106a-5p,
hsa-miR-3127-5p, hsa-miR-4676-5p, hsa-miR-511-3p, hsa-miR-4710, hsa-miR-6499-3p, hsa-miR-26b-5p, hsa-miR-624-3p, hsa-miR-4739, hsa-miR-1180-3p, hsa-miR-320a-3p, hsa-miR-6741-5p, hsa-miR-302b-3p, hsa-miR-8485, hsa-miR-4457, hsa-miR-377-5p, hsa-miR-6734-5p, hsa-miR-4476, hsa-miR-107, hsa-miR-3973, hsa-miR-6741-3p, hsa-miR-6816-3p, hsa-miR-4761-5p, hsa-miR-520g-3p, hsa-miR-4804-3p, hsa-miR-5680,
hsa-miR-6086, hsa-miR-1197, hsa-miR-519c-3p, hsa-miR-6838-5p, hsa-miR-335-5p, hsa-miR-193b-3p, hsa-miR-423-5p, hsa-miR-651-3p, hsa-miR-607, hsa-miR-20a-5p, hsa-miR-769-3p, hsa-miR-4731-5p, hsa-miR-197-3p, hsa-miR-4310, hsa-miR-4680-5p, hsa-miR-340-5p, hsa-miR-548ar-3p, hsa-miR-6807-5p, hsa-miR-6734-3p, hsa-miR-6776-5p, hsa-miR-548an, hsa-miR-7854-3p, hsa-miR-324-5p, hsa-miR-5696, hsa-miR-103a-3p,
hsa-miR-5010-3p, hsa-miR-4720-3p, hsa-miR-142-5p, hsa-miR-708-5p, hsa-miR-6819-5p, hsa-miR-185-3p, hsa-miR-877-3p, hsa-miR-4706, hsa-miR-520d-3p, hsa-miR-362-3p, hsa-miR-5582-3p, hsa-miR-1207-5p, hsa-miR-5697, hsa-miR-4495, hsa-miR-375-3p, hsa-miR-4639-3p, hsa-miR-1270, hsa-miR-6768-5p, hsa-miR-568, hsa-miR-2681-5p, hsa-miR-16-5p, hsa-miR-4756-5p, hsa-miR-4295, hsa-miR-3171, hsa-miR-3622a-3p,
hsa-miR-367-5p, hsa-miR-3135b, hsa-miR-620, hsa-miR-130b-3p, hsa-miR-548f-3p, hsa-miR-98-5p, hsa-miR-4725-3p, hsa-miR-30c-5p, hsa-miR-4257, hsa-miR-3162-3p, hsa-miR-1343-5p, hsa-miR-3667-3p, hsa-miR-34a-5p, hsa-miR-939-5p, hsa-miR-6888-5p, hsa-miR-28-5p, hsa-let-7a-5p, hsa-miR-3941, hsa-miR-1304-5p, hsa-miR-92b-3p, hsa-miR-6730-3p, hsa-miR-185-5p, hsa-miR-1468-3p, hsa-miR-6509-3p, hsa-miR-548x-5p,
hsa-let-7b-5p, hsa-miR-4441, hsa-miR-519d-3p, hsa-miR-3606-3p, hsa-miR-1226-5p, hsa-miR-3151-3p, hsa-miR-4651, hsa-miR-6825-5p, hsa-miR-6834-5p, hsa-miR-186-5p, hsa-miR-216b-3p, hsa-miR-4793-5p, hsa-miR-100-5p, hsa-miR-561-5p, hsa-miR-4743-3p, hsa-miR-6748-5p, hsa-miR-93-5p, hsa-miR-519a-3p, hsa-miR-128-3p, hsa-miR-6769b-5p, hsa-miR-4533, hsa-miR-4487, hsa-miR-944, hsa-miR-888-3p, hsa-miR-1247-3p,
hsa-miR-1323, hsa-let-7f-5p, hsa-miR-3691-3p, hsa-miR-4729, hsa-miR-455-3p, hsa-miR-874-3p, hsa-miR-4306, hsa-miR-519b-3p, hsa-miR-6743-5p, hsa-miR-4644, hsa-miR-6889-5p, hsa-miR-8055, hsa-miR-6738-5p, hsa-miR-4789-3p, hsa-miR-424-5p, hsa-miR-513a-3p, hsa-miR-195-5p, hsa-miR-3689d, hsa-miR-6781-5p, hsa-miR-125b-2-3p, hsa-miR-7977, hsa-miR-6780b-5p, hsa-miR-302a-3p, hsa-miR-6510-5p, hsa-miR-548o-3p,
hsa-miR-935, hsa-miR-1305, hsa-miR-4466, hsa-miR-4300, hsa-miR-744-5p, hsa-miR-3692-3p, hsa-miR-6828-5p, hsa-miR-6747-3p, hsa-miR-608, hsa-miR-3184-5p, hsa-miR-4271, hsa-miR-561-3p, hsa-miR-4672, hsa-miR-6727-3p, hsa-miR-30d-5p, hsa-miR-502-3p, hsa-miR-4436b-5p, hsa-miR-7155-5p, hsa-miR-548f-5p, hsa-miR-7160-5p, hsa-miR-5186, hsa-miR-6747-5p, hsa-miR-361-3p, hsa-miR-15b-5p, hsa-miR-6850-3p,
hsa-miR-3974, hsa-miR-2467-3p, hsa-miR-20b-5p, hsa-miR-498-5p, hsa-miR-6754-5p, hsa-miR-148b-3p, hsa-miR-6799-5p, hsa-miR-513b-5p, hsa-miR-187-3p, hsa-miR-329-3p, hsa-miR-548e-3p, hsa-miR-372-3p, hsa-miR-6812-5p, hsa-miR-548a-3p, hsa-miR-6851-5p, hsa-miR-3918, hsa-miR-548aj-5p, hsa-miR-6783-5p
